Gene set: GOBP_RESPONSE_TO_PEPTIDE
Species: Mus musculus
Database: MSigDB 2026.2.Mm, GO biological process
Description: response to peptide
Exact source: GO:1901652

Members (1294):
9930111J21Rik1, Aanat, Abca1, Abcc1, Abcc2, Abcc9, Abcd4, Abcg4, Acbd7, Ackr1, Ackr2, Ackr3, Ackr4, Acod1, Acp5, Acsl1, Actg1, Actg2, Actn4, Actr2, Actr3, Adam10, Adam17, Adam23, Adam9,
Adamts12, Adamts13, Adamts7, Adar, Adipoq, Adipor1, Adipor2, Aff3, Aif1, Aim2, Akap6, Akt1, Alad, Aldh1a2, Alox15, Alpl, Angpt1, Ankrd1, Ano1, Anxa4, Apoa1, App, Appl1, Appl2, Aqp4,
Arg1, Arid5b, Arpin, Arrb2, Asah1, Asah2, Ass1, Atf3, Atic, Atp5f1b, Atp5po, Avp, Avpr2, Axl, B3gnt2, Bad, Bag4, Bbs2, Bbs4, Bcat2, Bcl2, Bcl2l1, Bclaf1, Birc2, Birc3,
Birc7, Brca1, Bspry, Bst2, Btk, C1qtnf4, Cacnb4, Cactin, Cacybp, Calcoco2, Calm1, Calm2, Calm3, Calm4, Calr, Camk2a, Camp, Capg, Capn2, Card14, Carns1, Casp1, Casp3, Casp4, Casp6,
Casp8, Casr, Cav1, Ccdc3, Ccl1, Ccl11, Ccl12, Ccl19, Ccl2, Ccl21a, Ccl21b, Ccl22, Ccl24, Ccl25, Ccl26, Ccl3, Ccl4, Ccl5, Ccl6, Ccl7, Ccl8, Ccl9, Ccr1, Ccr10, Ccr1l1,
Ccr2, Ccr3, Ccr4, Ccr5, Ccr6, Ccr7, Ccr8, Ccr9, Ccrl2, Cd14, Cd200, Cd24a, Cd274, Cd300lf, Cd4, Cd40, Cd44, Cd47, Cd7, Cd70, Cd74, Cd83, Cdc34, Cdc34b, Cdc37,
Cdc42, Cdc42ep2, Cdc42ep4, Cdip1, Cdk4, Cdk5r1, Cdk9, Ceacam1, Cebpa, Cebpb, Cfh, Cfl1, Ch25h, Chchd4, Chi3l1, Chuk, Cib1, Ciita, Cish, Cited1, Clcf1, Cldn1, Cldn18, Cnot7, Cnot9,
Cntf, Cntfr, Cntnap2, Col1a1, Col3a1, Col6a1, Commd7, Comt, Coro1a, Cpne1, Cr2, Creb1, Crebrf, Crhbp, Crk, Crkl, Crlf1, Crlf2, Csf1, Csf1r, Csf2, Csf2ra, Csf2rb, Csf2rb2, Csf3,
Csf3r, Csnk2b, Csprs, Ctbp2, Ctf1, Cth, Ctnnb1, Ctr9, Ctrb1, Cul3, Cul4a, Cul5, Cx3cl1, Cx3cr1, Cxcl1, Cxcl10, Cxcl12, Cxcl13, Cxcl16, Cxcl17, Cxcl2, Cxcl5, Cxcl9, Cxcr1, Cxcr2,
Cxcr3, Cxcr4, Cxcr5, Cxcr6, Cyba, Cyld, Cyp27b1, Dab2ip, Dapk1, Dapk3, Daxx, Dbn1, Dcp1b, Dcst1, Dcstamp, Ddb1, Ddias, Ddost, Ddx41, Dhx9, Dicer1, Dnaja3, Dock8, Dok1, Dpysl3,
Dtx1, Duox1, Duox2, Dusp1, Ebi3, Ecm1, Eda, Eda2r, Edar, Edn1, Edn2, Eed, Eef1e1, Efhc2, Egln3, Egr1, Eif2ak2, Eif4a2, Eif4e2, Elavl2, Enah, Endog, Eno1, Entpd2, Entrep1,
Ep300, Epg5, Epo, Epor, Eprs1, Eps8, Epsti1, Erbin, Ereg, Etv3, Evl, Ext1, Ezr, F2rl1, F3, F830016B08Rik, Fabp1, Fabp4, Fadd, Fas, Fasl, Fasn, Fbn1, Fbxo21, Fcer1g,
Fchsd1, Fer, Fgb, Fgf4, Fis1, Fkbp1a, Flnb, Flt3, Fmr1, Fn1, Fos, Fosl1, Fosl2, Foxa2, Foxc1, Foxd3, Foxf1, Foxh1, Foxo3, Fzd4, Gab1, Gab3, Gal, Gapdh, Gapdhrt,
Gapdhrt2, Gas6, Gata3, Gba1, Gbp10, Gbp2, Gbp2b, Gbp3, Gbp4, Gbp5, Gbp6, Gbp7, Gbp8, Gbp9, Gch1, Gclc, Gclm, Gfi1, Gfpt2, Ggt1, Gh, Ghr, Gigyf2, Gimap6, Gipc1,
Gldc, Gm11772, Gm12185, Gm13271, Gm13275, Gm13276, Gm13283, Gm45837, Gm4841, Gm5431, Gm7324, Gnai1, Gnpnat1, Gpd1, Gper1, Gpr108, Gpr146, Gpr182, Gpr25, Gpr35, Gpr75, Gps2, Grem2, Grk2, Gsdmd,
Gsdme, Gsk3a, Gsk3b, Gsn, Gstt2, Gtf2h1, Gusb, H2-Q7, H2bc21, Has2, Hax1, Hcls1, Hcn1, Hcrt, Hdac1, Hdac4, Hdgf, Heatr9, Hells, Hes1, Hif1a, Hipk1, Hk2, Hmgb1, Hmox1,
Hnmt, Hnrnph1, Hnrnpu, Hpx, Hsp90ab1, Hspa1a, Hspa1b, Hspa5, Hspa9, Hspd1, Htra2, Hyal1, Hyal2, Hyal3, Icam1, Ifi203, Ifi204, Ifi205, Ifi206, Ifi207, Ifi208, Ifi209, Ifi211, Ifi213, Ifi214,
Ifih1, Ifit1, Ifit1bl1, Ifit1bl2, Ifit2, Ifit3, Ifit3b, Ifitm1, Ifitm2, Ifitm3, Ifitm6, Ifitm7, Ifna1, Ifna11, Ifna12, Ifna13, Ifna14, Ifna15, Ifna16, Ifna2, Ifna4, Ifna5, Ifna6, Ifna7, Ifna9,
Ifnab, Ifnar1, Ifnar2, Ifnb1, Ifne, Ifng, Ifngr1, Ifngr2, Ifnk, Ifnlr1, Igtp, Iigp1, Iigp1c, Ikbip, Ikbkb, Ikbke, Ikbkg, Il10, Il10ra, Il10rb, Il11, Il11ra1, Il11ra2, Il12a, Il12b,
Il12rb1, Il12rb2, Il13, Il13ra1, Il13ra2, Il15, Il15ra, Il16, Il17a, Il17f, Il17ra, Il17rb, Il17rc, Il17rd, Il17re, Il18, Il18r1, Il18rap, Il19, Il1a, Il1b, Il1f10, Il1r1, Il1r2, Il1rap,
Il1rapl2, Il1rl1, Il1rl2, Il1rn, Il2, Il20ra, Il20rb, Il21r, Il22ra1, Il22ra2, Il23a, Il23r, Il27ra, Il2ra, Il2rb, Il2rg, Il3, Il31, Il31ra, Il33, Il34, Il36a, Il36b, Il36g, Il36rn,
Il3ra, Il4, Il4ra, Il5, Il5ra, Il6, Il6ra, Il6st, Il7, Il7r, Il9, Il9r, Ildr1, Ilk, Impdh2, Ina, Inhba, Inhbb, Inpp5k, Ins1, Insr, Irak1, Irak2, Irak3, Irak4,
Irf1, Irf3, Irf5, Irf7, Irf8, Irgm1, Irgm2, Irs1, Isg15, Itch, Jagn1, Jak1, Jak2, Jak3, Jarid2, Jmjd8, Jun, Kat6b, Kcnj11, Kcnj8, Kdm3a, Kdm5b, Keap1, Khsrp, Kif16b,
Kif5b, Kit, Klf2, Klf4, Klf5, Klf6, Kmo, Kras, Krt18, Krt8, Kynu, Lamp3, Laptm5, Lcn10, Lcn2, Ldlrap1, Lef1, Lep, Lepr, Lifr, Lilra5, Lilra6, Lims1, Lox, Lrat,
Lrba, Lrch1, Lrrc2, Lsm14a, Lsp1, Ly96, Lyn, Map2k5, Map2k7, Map3k7, Map4k3, Mapk1, Mapk11, Mapk13, Mapk14, Mapk3, Mapk7, Mapkapk2, Mapkapk3, Mas1, Mat2a, Mavs, Mcemp1, Mcf2, Mcl1,
Mcm2, Med1, Mefv, Mettl3, Mga, Mir100, Mir101b, Mir103-1, Mir103-2, Mir106a, Mir1195, Mir125a, Mir125b-1, Mir125b-2, Mir127, Mir130b, Mir133a-1, Mir133a-2, Mir135a-1, Mir135a-2, Mir137, Mir142, Mir143, Mir145a, Mir146,
Mir146b, Mir148a, Mir149, Mir150, Mir152, Mir155, Mir16-1, Mir16-2, Mir18, Mir181a-1, Mir181a-2, Mir181c, Mir182, Mir183, Mir185, Mir1896, Mir18b, Mir190a, Mir190b, Mir191, Mir1934, Mir193b, Mir196a-1, Mir196a-2, Mir199a-1,
Mir199a-2, Mir19b-1, Mir19b-2, Mir1a-1, Mir200a, Mir200b, Mir200c, Mir204, Mir205, Mir206, Mir20b, Mir210, Mir211, Mir216a, Mir216b, Mir217, Mir219a-1, Mir219a-2, Mir21a, Mir221, Mir222, Mir223, Mir224, Mir24-2, Mir27a,
Mir27b, Mir28a, Mir290a, Mir291a, Mir291b, Mir292, Mir293, Mir294, Mir295, Mir296, Mir297c, Mir298, Mir29a, Mir29b-1, Mir29b-2, Mir29c, Mir300, Mir301, Mir301b, Mir302a, Mir302b, Mir302c, Mir302d, Mir322, Mir323,
Mir324, Mir325, Mir331, Mir335, Mir339, Mir340, Mir342, Mir344, Mir344-2, Mir345, Mir34a, Mir34b, Mir34c, Mir351, Mir362, Mir363, Mir365-1, Mir365-2, Mir367, Mir369, Mir370, Mir374b, Mir376a, Mir378a, Mir380,
Mir381, Mir382, Mir384, Mir409, Mir410, Mir431, Mir433, Mir434, Mir449a, Mir449c, Mir450-1, Mir450-2, Mir455, Mir467a-1, Mir467b, Mir467f, Mir470, Mir485, Mir489, Mir493, Mir494, Mir500, Mir503, Mir511, Mir532,
Mir539, Mir540, Mir542, Mir544, Mir574, Mir592, Mir652, Mir665, Mir670, Mir671, Mir672, Mir676, Mir679, Mir680-1, Mir680-2, Mir680-3, Mir687, Mir690, Mir695, Mir7-1, Mir7-2, Mir706, Mir741, Mir743b, Mir744,
Mir764, Mir7b, Mir878, Mir881, Mir9-1, Mir9-2, Mir9-3, Mir92-1, Mir92-2, Mir96, Mir99a, Mirlet7e, Mirlet7i, Mkks, Mkrn1, Mme, Mmp12, Mmp2, Mmp8, Mndal, Morc3, Mpc1, Mpl, Mras, Mrc1,
Mrgpra1, Mrgpra2a, Mrgpra3, Mrgpra4, Mrgpra9, Mrgprb1, Mrgprb2, Mrgprb3, Mrgprb4, Mrgprb5, Mrgprb8, Mrgprx1, Mrgprx2, Mrpl15, Msc, Mtf2, Mthfr, Muc19, Mul1, Myb, Mybl2, Myc, Myd88, Mylk3, Mynn,
Myo18a, Myo1c, Myod1, Myog, Naip1, Naip2, Naip5, Naip6, Ncl, Ndufa13, Nefh, Nek7, Nfat5, Nfe2l2, Nfil3, Nfkb1, Nfkb2, Nfkbia, Nfkbiz, Nfyb, Nkiras1, Nkiras2, Nkx3-1, Nkx6-1, Nlrc5,
Nlrp12, Nlrp3, Nlrp6, Nme7, Nmnat3, Nol3, Nol8, Nos2, Notch1, Npnt, Npr2, Nr1d1, Nr1h4, Nr2c2, Nr5a2, Nrdc, Nrp2, Nsmaf, Nub1, Numbl, Nup35, Nup85, Oas1a, Oas1c, Oas1d,
Oas1e, Oas1f, Oas1h, Oas2, Oas3, Oasl1, Oasl2, Ocln, Ocstamp, Oprl1, Osm, Osmr, Otop1, Otud4, Otulin, Otx2, Oxsr1, P3r3urf, P4hb, Padi2, Pafah1b1, Palm3, Parp14, Parp16, Parp9,
Pax6, Pck1, Pck2, Pcolce, Pcolce2, Pdcd10, Pde12, Pde1b, Pdgfb, Pdia3, Pdx1, Peli3, Penk, Pf4, Pfkp, Phb1, Phc1, Pias3, Pias4, Pid1, Piga, Pik3c3, Pik3ca, Pik3r1, Pim1,
Pira12, Pira13, Pira2, Pirb, Pla2g10, Plcb1, Plscr1, Plvap, Pml, Pmm1, Pnpt1, Polr1f, Postn, Pou4f1, Pou4f2, Pou5f1, Pparg, Ppp1r9b, Ppp2cb, Ppp3cb, Prdm5, Prkaa2, Prkaca, Prkca, Prkci,
Prkn, Prl, Prlr, Prmt2, Prpf8, Ptgis, Ptgs2, Ptk2b, Ptp4a3, Ptpn11, Ptpn2, Ptpn6, Ptprc, Ptprf, Ptprt, Pxn, Pycard, Rab11fip5, Rab12, Rab20, Rab43, Rab7b, Rabgef1, Rack1, Rad23b,
Raf1, Rara, Rarg, Rbck1, Rbm15, Rbm47, Rbmx, Rbmxl1, Rbx1, Rc3h1, Reg1, Rel, Rela, Relb, Rffl, Rfx2, Rhoa, Rif1, Rigi, Ripk1, Ripk2, Ripor1, Ripor2, Rnf113a1, Rnf113a2,
Rnf125, Rnf138, Rnf185, Rnf220, Rnf31, Rnf7, Rnmt, Ro60, Robo1, Rora, Rpl13a, Rpl3, Rplp0, Rps16, Rps2, Rps3, Rps6ka4, Rps6ka5, Rps6kb1, Rraga, Rufy4, Saa3, Samhd1, Sbno2, Scgb1a1,
Sdad1, Sec61a1, Sectm1a, Sectm1b, Sele, Sell, Selp, Serpina16, Serpina1a, Serpina1b, Serpina1c, Serpina1d, Serpina1e, Serpina3a, Serpina3b, Serpina3c, Serpina3f, Serpina3g, Serpina3i, Serpina3j, Serpina3k, Serpina3m, Serpina3n, Serpine1, Serpinf1,
Setd2, Sfrp1, Sgms1, Sh2b2, Sh2b3, Shank3, Sharpin, Shfl, Shmt1, Shmt2, Shpk, Sigirr, Sin3a, Sirpa, Sirt1, Skil, Slc11a1, Slc12a2, Slc1a1, Slc22a21, Slc22a5, Slc25a5, Slc26a6, Slc27a1, Slc2a4,
Slc30a8, Slco1b2, Slit2, Slit3, Slk, Smad4, Smad7, Smarca5, Smim30, Smpd1, Smpd3, Smpd4, Snca, Snrnp70, Snx10, Socs1, Socs2, Socs3, Socs4, Socs5, Sorl1, Sox1, Sox17, Sox9, Sp100,
Spata2, Sphk1, Spi1, Spock2, Spp1, Spry2, Spry4, Src, Srf, Srm, Srsf1, Srsf3, Srsf7, Sstr1, St18, St3gal6, Stap1, Star, Stat1, Stat2, Stat3, Stat4, Stat5a, Stat5b, Stat6,
Sting1, Stip1, Stk39, Stoml1, Stx11, Stx4a, Stx8, Stxbp1, Stxbp2, Stxbp3, Stxbp4, Sycp3, Syk, Syncrip, Syngr1, Synj1, Taf9, Tank, Tax1bp1, Tbk1, Tcf7, Tcirg1, Tex14, Tff2, Tfrc,
Tgtp1, Tgtp2, Thpo, Ticam2, Tifa, Timp1, Timp2, Timp3, Timp4, Tjp2, Tle4, Tle5, Tlr2, Tlr4, Tmc8, Tmem102, Tmsb4x, Tnf, Tnfrsf11a, Tnfrsf11b, Tnfrsf13c, Tnfrsf17, Tnfrsf18, Tnfrsf19, Tnfrsf1a,
Tnfrsf1b, Tnfrsf21, Tnfrsf4, Tnfsf11, Tnfsf13b, Tnfsf18, Tnip2, Tollip, Tpr, Tradd, Traf1, Traf2, Traf3, Traf3ip2, Traf3ip3, Traf5, Traf6, Traf7, Traip, Trbv13-2, Trem2, Trex1, Trim2, Trim21, Trim25,
Trim27, Trim32, Trim41, Trim44, Trim56, Trim6, Trim65, Trp53, Trpv1, Tslp, Ttll12, Tuba1a, Tuba1b, Tut4, Txk, Txndc17, Tyk2, Ubd, Ube2g2, Ube2k, Ubr4, Ubtf, Ubxn2a, Ugcg, Umod,
Upf1, Usp10, Usp18, Usp25, Usp27x, Usp29, Usp7, Vamp3, Vamp4, Vamp8, Vegfc, Vim, Vps26b, Vrk2, Was, Wbp1l, Wdr35, Wfdc21, Wnk1, Wnt5a, Xaf1, Xbp1, Xcl1, Xcr1, Xiap,
Xrcc5, Yap1, Ybx1, Ybx3, Ythdc2, Ythdf2, Ythdf3, Yy1, Zbp1, Zc3h12a, Zc3h15, Zfand6, Zfp36, Zfp36l1, Zfp36l2, Zfp42, Zfp697, Zswim8, Zyx
